Organism: Gallus gallus
Source: Gene Ontology annotations
Aspect: molecular function
Evidence codes: IBA biological aspect of ancestor; IEA electronic annotation

Genes annotated directly (2):
- PIGV (phosphatidylinositol glycan anchor biosynthesis class V): enables, IEA
- ALG12: enables, IBA

Further genes annotated to more specific terms (1):
- ALG2

GO term: alpha-1,6-mannosyltransferase activity
Catalysis of the transfer of a mannose residue to an oligosaccharide, forming an alpha-(1->6) linkage.
Identifier: GO:0000009
Synonyms: 1,6-alpha-mannosyltransferase activity
Parent terms: is a mannosyltransferase activity
Child terms with annotated genes: dol-P-Man:Man(7)GlcNAc(2)-PP-Dol alpha-1,6-mannosyltransferase activity (1); GDP-Man:Man(2)GlcNAc(2)-PP-Dol alpha-1,6-mannosyltransferase activity (1); dol-P-Man:Man(1)GlcN-acyl-PI alpha-1,6-mannosyltransferase activity (1)
